Gene signatures from one study
Organism: Homo sapiens
Source: MSigDB 2026.2.Hs, chemical and genetic perturbations

272 genes: EPCAM, BMP8B, PHOX2A, HOXA4, UNCX, BARHL2, SLC47A2, BNC1, ZNRF4, SLC18A3, LBX2, IRX4, SLC30A2, FAM89A, GBX2, PRSS50, SALL4, PKP1, CHAT, CLDN3, B4GALNT2, TMEM54, SPAG16, B3GNT3, INSM2, WNT7B, PAX1, MMP2, ALX3, TNXB, OVOL1, HOXB7, TP73, CRB3, IGF2, MARCKSL1, FGF8, HMX1, FGF17, AMN, OLIG3, PCSK9, DRD4, CALCR, TBXT, SLC6A2, ALX4, HMX3, LHX5, LARGE2, SLC44A3, DRAXIN, PRDM6, WT1, DMBX1, WNT2B, GRB10, FOXE3, MESP1, RSPO4, PYY, AEBP1, LHX3, SCARF2, GDF7, SIM2, TDRD6, CDC50B, GSC, IL12RB2, FGF3, PAX7, TLX1, NKX2-1, GATA5, CELSR1, OTOP1, MNX1, CDX2, PITX1, SLC47A1, FOXB1, GRIN3B, DMRT1, HOXD12, GFRA3, DBX1, ATP2A3, MYOD1, VAX2, PLBD1, TFAP2E, TBX1, MIXL1, NTF4, ALDH1A3, FOXD4, WDR86, FGF20, WNT10B, HOXA5, ONECUT3, LMX1B, EVX1, TNFAIP2, IRX2, FOXC2, LHX1, WNT3A, KCNE5, FOXB2, ADAMTS14, CLDN4, RAX, UTF1, DIO3, GSX2, NPY, HOXC4, PTF1A, HOXD13, CYP26A1, GATA3, CHRNA3, BCL3, PRDM14, GNMT, ALX1, SPAG6, IRX6, IGF2BP3, DMRT3, SPINT1, HES3, FFAR4, CYP24A1, FOXA2, TRPV4, CLDN7, HES2, IRF6, HOXB5, TPM2, KRT18, FOXE1, HNF1B, IGF2BP1, DMRTA1, OTP, LOXL1, EMILIN3, HOXC5, FOXL1, TMEM171, IGFBPL1, TBX21, KRT19, PITX2, DHH, HOXA13, FGF4, HOXB6, CYP4F22, LHX8, MAFA, REM1, LMX1A, COL13A1, CHMP4C, FEV, SFRP5, SCNN1B, PRR5, HAND1, HOXA11, HOXB4, PRRX2, BARHL1, SLC18A2, SIX1, ESX1, POU4F3, ERFE, IRS3P, IKZF3, NPAS1, DLK1, HOXD11, TLX3, DRGX, AQP5, CDX1, COL8A2, POU4F2, NEUROG3, FOXD2, NEUROG1, LGR6, ESPN, PDX1, MFSD6L, GAL, GLP1R, PRDM13, DLX3, HOXC11, HOXD1, WNT3, KRT7, HMGA2, TCFL5, KCP, HOXB9, LBX1, HOXD10, SLC5A5, CALB2, HOXC13, GATA4, NKX2-4, TDH, FGFR4, HMX2, SIM1, INSRR, HELT, DMC1, HOXA10, ANKRD53, NCMAP, PROM2, NKX6-1, SIX6, BARX1, VSX2, LTBP2, HOXD8, PAX2, GPR50, HOXC8, KCNK15, GBX1, SIX2, KDF1, DLX4, RBMXL2, HAND2, ECEL1, FOXD3, PPM1N, GFI1, PLEKHG6, POU2F3, BHLHE23, RHCG, GJA3, NOTCH3, NKX2-5, TFAP2C, GNAS, FOXN4, CRLF1, CDCP1, HOXC12, TLX2, DMGDH, THEM7P, HOXD9, THBS4, CBLC, NKX3-2, NAGS
These are: Genes with high-CpG-density promoters (HCP) bearing the H3K27 tri-methylation (H3K27me3) mark in brain. Source: Table 2S: WHOLE_BRAIN: HCP, K27ME3. Study organism: Mus musculus.
Set name: MEISSNER_BRAIN_HCP_WITH_H3K27ME3

18 genes: ANK1, AUNIP, B3GNT8, BASP1, CD164L2, COL23A1, DLGAP1, FRAT1, HSD11B2, KL, LANCL3, MESP2, MYO5C, NRXN2, SACK1F, SHISA7, TGIF2, YBX2
These are: Genes with high-CpG-density promoters (HCP) bearing histone H3 dimethylation mark (H3K4me2) in brain. Source: Table 2S: WHOLE_BRAIN; HCP, K4me2. Study organism: Mus musculus.
Set name: MEISSNER_BRAIN_HCP_WITH_H3K4ME2

60 genes: ACAN, AQP3, ARID3C, ARTN, ATOH1, BMP8A, CHST6, COL2A1, COMP, CRABP1, DUSP9, EMID1, EOMES, FLNC, FOXA1, FOXI2, GALR2, GDF6, HCK, HOXA1, HROB, HTRA3, IHH, IL27RA, ILDR1, ITGB4, KCNQ1, LHX6, LOXL2, LPAR3, LRRC15, MAPK13, MCOLN2, MPIG6B, NR4A3, NRTN, OXT, PITX2, PPIC, PRPH, RAB37, SACK1G, SBSPON, SHISA3, SLC34A2, SLC6A4, SOWAHD, SPHK1, TCEA3, TCP11, TEAD2, TMPRSS2, TNFSF11, TSC22D3, TWIST1, USH1G, VGLL2, VSX1, VWA2, WNT9B
These are: Genes with high-CpG-density promoters (HCP) bearing bivalent histone H3 dimethylation mark at K4 (H3K4me2) and trimethlation mark at K27 (H3K27me3) in brain. Source: Table 2S: WHOLE_BRAIN: HCP, K4me2_K27me3. Study organism: Mus musculus.
Set name: MEISSNER_BRAIN_HCP_WITH_H3K4ME2_AND_H3K27ME3

1075 genes: RRM2, CCDC102A, CWH43, HAPLN4, AFAP1L1, SCIN, TRIM36, HTR1F, IGF2BP2, STXBP6, PLTP, BAIAP2L1, ARG2, SYNGR3, DLL4, GALR1, ZC3HAV1, IGSF21, IRF5, RHOC, SULF2, SLC25A13, BAG3, GNAS, ITGA5, CCDC125, KCNQ2, SALL3, GXYLT2, TRNP1, MECOM, SLC4A11, KLF4, PPM1L, PLEKHF1, ATP6V1C2, GJD2, MYCN, GNG13, EBF4, IRX3, CPNE7, LHFPL5, ITGA8, AP1M2, KITLG, EDN3, PDE8A, FHL3, DBX2, ABT1, IRX1, FLT1, PTPRO, EN1, CHST8, UACA, GYPC, DLX1, VAT1L, STK17B, LOX, GALNT14, CARHSP1, LHFPL2, SHC4, SOX18, SFMBT2, GLDN, PPARA, PGCKA1, TMEM108, RALYL, SMTNL2, NXPH3, STAT5A, IGDCC3, PDLIM2, BIK, BACE2, ZNF804A, KANK1, TAFA2, PAX3, H1-5, ARHGEF26, CERKL, PIK3R5, ROR1, NTF3, NES, SPON1, ADAMTS18, KCNA3, LYN, MARVELD3, DDIT4L, SLC6A1, ITPKB, ASCL2, MCIDAS, GATA2, DOCK1, DISC1, SLC44A5, SLC13A3, CHRD, TRIL, MMP28, ST6GALNAC2, WWTR1, HK2, NR2E1, GCNT1, TENM4, PKDREJ, LEF1, RSPO3, STK32A, LAMB1, GRIK3, ZC3H12A, DIRAS2, HTR7, SMOC2, TBX2, MMP23B, SLCO2A1, AFAP1L2, ZBTB7B, PARP14, CPT1A, EPHA2, ATOH8, P2RX5, ADAMTS5, CD63, NCAPH, CDCA7, GRM8, OTX2, DNAAF6, DYSF, SCUBE2, DLX2, CARTPT, SLCO5A1, MGAT5B, NAPRT, CCN3, HLX, FAM163A, WNT11, ST8SIA2, MAP3K20, COLEC12, GPRC5C, WNT5A, NME2, PRKG1, ARHGEF39, NFATC1, MSX1, PPP1R3B, BARX2, MOCOS, FGFR2, RAB11FIP1, GRHL3, IL17RB, BMP3, KLK8, FAM181B, PLPP3, CBS, SIDT1, FOXQ1, UTRN, FZD10, RERG, DNAH11, PLPP4, TMEM151B, PPL, EGR3, SNTB1, ATP10A, NDRG1, GALNT6, VAV2, NPR3, CGNL1, GSX1, ADGRE5, PDGFRA, CASZ1, CTDSP1, ZBTB7C, PTGIS, PRKCH, SALL1, IGFBP7, VSTM2L, CGAS, SHE, ADAMTS17, NRARP, BMP7, LHFPL6, SSTR1, TGFBR2, GPC3, NGF, SLC26A4, SERTM1, HRH3, PKP2, GRID2IP, FBLN7, S1PR1, AGPAT2, CBLN1, EYA4, NBL1, NIBAN1, FN1, NKX3-1, CCBE1, SP8, PAQR5, SEMA3F, PCDH8, PRSS12, VDR, ATP8B1, MLXIPL, MINAR1, EMB, GLI2, NRG3, LMO1, CACNA2D2, PPARGC1B, ONECUT2, DRD5, ABLIM3, ADRA1D, TLL1, DLX5, PGF, MBNL3, AREG, HJURP, PTGER4, CLDN11, CDK1, GREM1, RGS10, NIFK, TXNIP, SEZ6L, NEFH, EBF2, PTPN3, ENTPD2, ASPM, SYT14, FHDC1, MOB3B, EZR, CIMAP1B, INA, FEZF2, DMRTA2, ERBIN, ITGA4, N4BP3, KIF26B, PRLHR, ADAMTS15, OLIG1, SPRY4, TCF7L2, FGF9, SP5, ARHGAP10, SCN4B, KDELR3, GLIPR2, ADORA2A, GIPC3, CNNM1, ADRB2, EDARADD, ZNF503, GUCY2D, ADGRV1, CDK18, SLC30A10, EPB41L1, NPTX2, NKX1-2, ADCY7, WNT10A, COL18A1, TTK, UCN, MOXD1, SFI1, CEMIP, CA4, PROS1, E2F2, CFAP206, EGFLAM, POPDC3, PGM5, NPR1, MYOCD, MYO16, CNN2, C1QL3, GDNF, PDLIM5, CSPG4, SLC1A5, PRDM1, HIC1, BDNF, WNT6, CLIC6, CCN1, ID2, RIN3, DUSP10, ATP7B, DUSP4, IGFBP2, F2RL1, TMEM98, HS3ST3A1, SCNN1G, MYO5B, PLCG2, ZIC1, SYNGR2, RNF220, VAMP5, ADAMTS2, IGFBP4, MKX, KCNH8, TES, C1QL2, PTPN18, HAS3, ACE, LITAF, CNIH3, LAMA1, ITPRIPL2, TMEM51, GNA14, GAB1, UNC13B, RGS7BP, NECTIN2, PTGER2, GPR83, CNTN2, PRODH, NEUROD1, FOXL2, HEYL, SOX1-OT, SCN5A, CLCF1, ANXA2, ECHDC2, CREB3L1, SOX1, NUAK2, PLAG1, LRRK1, PODXL, KISS1R, THSD7B, NODAL, EBF3, RNF152, MYB, CCDC88C, TMEM63A, ADRA2B, IL4R, TSKU, NFE2L2, BHLHA9, TEC, LAMC3, PAPPA, ACSF2, L3MBTL4, TGFB2, NFIB, CCNA1, SCARA3, PRSS23, EGR2, PRRG4, NOG, SDC1, ADAP2, CISH, OAF, PMP22, RPRM, FGF11, AJUBA, HHEX, CAVIN1, F11R, ITPR3, AIF1L, CHRNA5, QRFPR, TSPAN18, HTRA4, TC2N, RAB20, KCNJ8, CRISPLD2, NDNF, STAC2, GJB2, KCNS3, PLD5, RGS9BP, SPSB4, EMP2, PRKCQ, TESC, ID3, NOTUM, FAT4, FOXP4, HTR1B, SATB1, CXCL14, CPXM1, SYPL2, KCNH2, CRYBA2, MYO10, SNX33, RASSF10, E2F8, SOX7, AVPR1A, NID2, GNAL, LEMD1, WNT7A, TCERG1L, SOWAHA, THPO, ESRRB, KCNC3, RIPK4, IKZF1, ETNK2, CXADR, SMOC1, LPL, CHST7, SNX8, PDE10A, THEMIS2, SLC2A4, SMO, FOXF1, ADAMTS7, COL26A1, SNX7, ERICH2, WNK4, MSX2, NHERF1, SLCO4C1, CIMIP3, PCDH17, S100A11, PLLP, ATP12A, GJB6, SNED1, LOXL4, SOX2, TNS3, SOWAHB, SKAP2, MDGA1, MAST1, TCF15, CLSPN, FBLN2, GJC1, TPM1, ADAMTS8, DAB2, TUBB2B, TENT5B, VSTM4, NFIX, GPR150, LGALS3, KCNK13, DPP6, TEAD4, VAX1, PDE9A, THBD, SEC31B, RGS6, SHROOM3, KCNK9, MTFR2, FIGN, PDE3A, GLIS3, FIBCD1, DEPDC1B, GLDC, ADGRG6, PODN, WNT1, ZIC5, TUBA1C, EMX1, CD24, SLC4A4, SLC9A2, FZD2, SWAP70, POU3F2, MTUS1, PPP1R14A, LGR5, ARHGAP27, PLOD2, SLC9A3, TMEM37, PTPRU, VSTM2B, SDC4, E2F7, NKD2, SYT13, RRAS2, NEUROG2, CXCL16, PLPP2, LAMC2, PDE5A, RELN, GALNT3, TLL2, TOP2A, UNC5B, NOTCH1, FGF19, MAPK12, FREM2, RASEF, HTR1A, GAD2, PRDM8, MLKL, SP9, CA10, TNFAIP8, PLEKHA2, SNAI1, ARHGAP11A, KANK4, POPDC1, RAB3B, IGFBP5, HCRTR1, FST, SCUBE3, DHRS3, SLC7A10, MCUB, HMCN1, SYT2, ISL1, TACR3, PIF1, MMP25, CCDC3, SOX3, FLI1, SORCS2, PTGER3, PDE1B, RSPO2, NELL1, CARD10, RHBG, DIPK1C, NFE2L3, SATB2, LPCAT2, BATF3, TIPE3, EPHA3, OPRD1, ICOSLG, RASGRF2, DDAH2, LDLRAP1, SLC6A17, PKIB, GAS1, A4GALT, NFATC2, PSTPIP2, CDH22, NTSR2, ADRA2A, SLC43A1, GATA6, CPNE2, NKX2-2, ZIC3, C1QL1, OVOL2, TAGLN2, RAP1GAP2, FBXL7, OSR2, KCNA7, ERBB2, TACSTD2, CMTM7, TBX3, ARHGAP28, IRF8, FOXJ1, FGF5, P2RX2, FOSL1, C6orf141, EGLN3, OR2I1, CCNO, FRMD4B, LTB4R2, C1QTNF4, SERINC2, ABTB3, C1orf115, RET, BCL2L11, HTR2C, COL19A1, EVA1B, TMEM163, TIFA, TRIM47, COL27A1, PITX3, CLDN23, ELFN1, VGF, BNC2, GJD3, INHBB, SLC16A12, SMC4, IL7, KLRG2, SFRP2, PLEKHG3, VIPR2, MAP3K21, DLC1, RIPPLY3, ATF3, EGR4, FGFR3, ADGRB2, IL17RA, ASS1, RBPMS, ADAMTSL5, KCNJ4, BCAN, VASH2, EN2, ACER2, ADRA2C, ID4, SPC25, SHISA2, HTRA1, MMP14, ST14, ASAP3, CCND1, MEGF11, SLC1A3, PTHLH, SH3PXD2A, BUB1, CDKN2A, PDLIM1, SLC27A2, OTX1, LFNG, TMC6, CD83, TBR1, LRP2, CRACR2B, CDH13, SLC12A4, EMILIN2, CCN2, TRIM25, CLDN5, ITPKA, CDKN2B, BOLL, SHROOM1, KCNF1, EPAS1, SELENOV, SCUBE1, KLHL14, MAP3K6, SLC24A4, RBPMS2, JAG1, GLI3, OXTR, PXDC1, ESRP2, LHX9, EMX2, LIN7A, SOX13, SLC29A4, MAF, KCNH3, NDRG2, TP53I11, ISL2, DOK1, BHLHE22, ITGA9, RSPO1, CDC42EP1, SYNE3, GPR139, CBLN4, SLC30A3, NTN4, RASGRF1, KIT, CDKN1C, HRH1, BFSP1, TWIST2, COL5A1, TRIM14, PPM1J, NXPH4, SIGIRR, SHISA6, ASIC2, DOCK5, DPYSL5, COL12A1, CABP7, DTL, ANKRD33B, DLL3, SVEP1, ABAT, KCNK12, ADRA1B, GULP1, C12orf56, KCNH1, ADAMTS19, CBFB, EYA1, VWC2, GPR88, PLXNA4, CFAP299, OSMR, IRAK3, METRN, PIMREG, ALPL, RRAD, P2RY1, MYBL2, INAVA, COL15A1, LAD1, ITGB5, ABHD15, COPZ2, FOXD1, HS3ST5, SLC35D3, TSPAN12, PDE4A, SOX9, NPNT, PTPRK, CSRP2, PROKR2, TNFRSF10B, UHRF1, SLC32A1, ARHGEF17, KLF2, HHIP, SLC7A2, DAPK2, PRDM16, NTSR1, TICRR, PAQR9, DSG2, NR4A2, PEAR1, FZD6, HCN1, EIF4EBP1, GAD1, KCNK6, TRIM58, MAFF, VSIG10, NXNL2, MAL, PHLDB2, ZNF296, ALDH1A2, ANO5, FOXC1, PROK2, PTPN14, ALS2CL, EGFR, BCAR3, HSPA2, SASH1, AMIGO2, GCH1, NOX4, GFRA1, NKX6-2, HES1, SIX3, KCNJ10, PTPRB, CDH1, ERBB3, TGFB1, CMTM8, ICAM5, EFNA5, LRP5, B3GNT5, TRPM6, BMP6, ITGA7, DCXR, MGARP, GIPC2, LTBR, ZNF536, PERP, FZD7, KIF18B, B3GAT2, GRIN2C, ANLN, VIPR1, CBLN2, CD9, SLC16A3, KCNJ6, ECT2, SYT6, ARHGAP29, SMAD6, ADA, CXCL12, WNT9A, SLC25A21, HCN4, GHSR, GALR3, ANO1, STAC, ADORA2B, ASCL1, SEMA3C, PIK3AP1, MAFB, SLC13A5, CORIN, ALOX12, COA6, HS3ST3B1, SERPINE2, CPNE9, PAX6, ACP7, CNKSR3, LLGL2, UBE2C, ONECUT1, MAL2, ARX, ZNF217, VSIR, S1PR3, PRR5L, ATP1B1, ESYT3, RCSD1, GADD45B, CACNG4, SNX22, IER2, HS3ST2, PMAIP1, RBP4, SLC16A9, AHNAK, DRD2, SIX4, NTN1, SCRT1, RASSF7, KCTD1, TBX15, FRZB, SNCAIP, IRS4, AP1S3, LYPD1, GPR26, TPBG, FOXF2, LY75, PTPN5, KIF23, MCAM, SOX21, SLC6A11, IRX5, PAWR, FZD5, SEMA5B, FAM110C, ZFP36, PPP1R1B, F3, KIRREL2, SPIDR, LYZL4, TRHDE, KDR, HS3ST6, GPC5, CD248, STIL, EVA1A, WRAP73, BMP2, NPY5R, SGO1, WIF1, PENK, SLC39A8, NXN, FUT4, MFSD2A, CDC14A, CTSH, RPRML, ROR2, TUBB6, MATN4, C2CD4C, RUNX1, PROX1, P2RY2, TMEM181, ANTXR2, OCLN, OLIG2, EBF1, IL17RD, ZIC2, NIPAL4, PDGFD, KREMEN2, PROM1, CH25H, PRKCZ, TBX18, TSPAN15, SLC22A3, TRPM3, COCH, MBOAT1, PTH2, CPNE5, KIAA1217, CD302, KCTD11, DOCK8, VIM, ANKRD63, PDZRN3, CLIC5, SLC16A10, FXYD6, PLK5, STRIP2, SAPCD2, GLIS1, PTCH2, SHOX2, KCNG3, EFHD1, ABTB2, FLVCR2, ENPP1, NEUROD2, SLC12A7, SHISAL2B, ZFP36L2, SNTG2, SFRP1, UCP2, NRIP3, WNT4, DMRT2, DPP10, STOM, CHRNB2, GRTP1, TAP1, USP18, CRTAC1, LHX2, SVIL, PHLDA2, SMAGP, MDFIC, GRHL2, TFCP2L1, CCKBR
These are: Genes with high-CpG-density promoters (HCP) bearing histone H3 dimethylation at K4 (H3K4me2) and trimethylation at K27 (H3K27me3) in brain. Source: Table 2S: WHOLE_BRAIN: HCP, K4ME3_K27ME3. Study organism: Mus musculus.
Set name: MEISSNER_BRAIN_HCP_WITH_H3K4ME3_AND_H3K27ME3

39 genes: MAEL, CAMKK2, SPO11, DDX4, NPB, PAPOLB, RNF17, TNFRSF25, ADAD1, FKBP6, PHETA2, TTC22, TDRD1, ACTL7B, FSTL3, BHLHA15, DPEP3, NSMCE3, SYCP3, DES, C5orf47, NAA11, SPEG, SLC25A31, MYCN, KCNG1, NRK, OMP, HORMAD1, EPPK1, PDHA2, EZHIP, SYCP2, MSH4, HSF5, C19orf67, TAF7L, MTARC1, SYCP1
These are: Genes with high-CpG-density promoters (HCP) that have no histone H3 methylation marks in brain. Source: Table 2S: WHOLE_BRAIN: HCP, None. Study organism: Mus musculus.
Set name: MEISSNER_BRAIN_HCP_WITH_H3_UNMETHYLATED

31 genes: ATP6V1G2, C5orf34, CAPN1, CCDC160, COL6A2, CORO1A, DRC3, FAM3A, FOXS1, GDAP1L1, GGT7, KCNIP2, LSG1, MPI, NCKAP5, NOSIP, PAK5, PAK6, PPP2R3C, PRPF31, RAB13, RBM4, RNF208, RPL19, RTTN, SHANK2, STOML1, TBC1D22B, TRIQK, WDR83OS, ZIK1
These are: Genes with intermediate-CpG-density promoters (ICP) bearing histone H3 trimethylation mark at K4 (H3K4me3) in brain. Source: Table 2S: WHOLE_BRAIN: ICP, K4me3. Study organism: Mus musculus.
Set name: MEISSNER_BRAIN_ICP_WITH_H3K4ME3

32 genes: ATP6V1G2, C5orf34, CAPN1, CCDC160, COL6A2, DRC3, EPPK1, FAM3A, GDAP1L1, KCNIP2, LSG1, MPI, NCKAP5, NOSIP, PAK6, PALM3, PPP2R3C, PRPF31, RAB13, RBM4, RNF208, RPL19, RTTN, S1PR4, SHANK2, STOML1, TAL2, TBC1D22B, TLR2, TRIQK, WDR83OS, ZIK1
These are: Genes with intermediate-CpG-density promoters (ICP) bearing histone H3 trimethylation mark at K4 (H3K4me3) in ES cells (embryonic stem). Source: Table 2S: ES: ICP, K4me3. Study organism: Mus musculus.
Set name: MEISSNER_ES_ICP_WITH_H3K4ME3

14 genes: GGT7, EPN3, MOGAT1, PROKR1, CORO1A, TSSK3, CNMD, FOXS1, LYL1, TSPAN11, EVPL, PAK5, ADAM33, TNFRSF13C
These are: Genes with intermediate-CpG-density promoters (ICP) bearing histone trimethylation marks at K4 (H3K4me3) and K27 (H3K27me3)ES cells (embryonic stem). Source: Table 2S: ES: ICP, K4me3_K27me3. Study organism: Mus musculus.
Set name: MEISSNER_ES_ICP_WITH_H3K4ME3_AND_H3K27ME3

79 genes: ST8SIA3, HOXB5, HES2, WNT10A, CYP2S1, NKX2-5, TCFL5, FOXN4, HOXC13, IGF2BP1, OTP, DIO3, HOXA10, CRB3, GSX2, ATP2B2, ALX3, GATA5, GPR139, OTOP1, TMEM181, HOXB6, JHY, SCNN1G, SLC7A14, PRDM13, KCNK15, VSTM2L, RIPK4, DRD2, NELL1, HOXB7, ATP12A, FEZF2, HOXB9, SIX6, BHLHE23, GPR37, PRKCZ, HOXC12, C1QTNF4, HCK, FOXL1, CA10, SIGIRR, PYY, B4GALNT2, CBLN2, HOXD12, DMRT1, TFAP2C, PDX1, GRM7, HOXD9, MIXL1, ALX1, KCNQ1, PPM1N, LHX5, GFI1, CCKBR, TMEM114, POU2F3, NEUROG3, CDX2, HNF1B, HTR1A, HOXB4, AJM1, MESP1, HOXC8, CARTPT, HOXD10, FSTL4, COL15A1, PAX7, HOXA11, HOXC11, SFRP5
These are: Genes with high-CpG-density promoters (HCP) bearing the H3K27 tri-methylation (H3K27me3) mark in neural precursor cells (NPC). Source: Table 2S: NPC(P18): HCP, K27me3. Study organism: Mus musculus.
Set name: MEISSNER_NPC_HCP_WITH_H3K27ME3

493 genes: ABCA2, ABCB4, ABLIM3, ABR, ACBD4, ACE, ACHE, ACOT12, ACSS1, ADA, ADAM11, ADAM23, ADAMTS18, ADAMTS19, ADAMTS5, ADAMTSL4, ADAP2, ADCY3, ADRA1B, ADRA1D, ADRB2, AEBP1, AGBL4, AGTRAP, AIFM2, AIG1, AK8, AKAP19, ALDH1A3, ALPL, ALX4, ANK1, ANKRD13D, ANKRD35, ANXA2, AQP5, ARC, ARHGAP28, ARHGAP29, ARHGDIG, ARHGEF25, ARVCF, ATP1A3, ATP9A, AVPR1A, B3GALT4, B3GNT5, BARX1, BATF3, BCL11A, BCORL1, BMP3, BMP7, BOLL, BRINP1, BRSK2, BSN, BTBD6, C19orf12, C19orf67, C2CD4C, C8orf34, CACNA1B, CACNA1G, CALB2, CAMSAP3, CARD10, CASD1, CBS, CCDC116, CCDC122, CCDC17, CCDC184, CCDC3, CCNA1, CCNB2, CD248, CDKN1C, CEBPB, CELF4, CEP170B, CFAP20DC, CGAS, CH25H, CHD5, CHGB, CHRNA7, CHRNB2, CIB2, CLMB, CLMP, CNIH2, COL12A1, COL16A1, COL18A1, COL23A1, COL25A1, COL2A1, COL9A3, COMP, COPZ2, CPLX2, CPXM1, CPXM2, CREB3L1, CREG2, CRLF1, CSRP1, CTSF, CYB561, CYP46A1, CYRIB, CYS1, DAPK2, DCAF12L1, DECR1, DIPK1B, DIPK1C, DIRAS2, DLEU7, DLK1, DLL3, DLX4, DNAJA4, DNAJC15, DNAJC6, DNM1, DOC2A, DPP6, DPYSL4, DRD4, DTX1, DUSP15, DUSP18, DYNC1I1, DYSF, EBF2, EDARADD, EFNA2, ELAVL2, ELOVL2, EMILIN2, EMP2, EPB41L3, EPCAM, EPOP, ERFE, ESPN, FA2H, FAM20A, FAM241B, FBLN2, FBXL21P, FCHO1, FGF12, FGF18, FGF2, FGF4, FHDC1, FLNC, FMNL1, FOXA2, FZD6, GAD2, GALNT12, GALR2, GAS6, GATA3, GDA, GDF10, GDF7, GIPC3, GLT1D1, GNAL, GNAZ, GOLGA7B, GP1BB, GPC3, GPR101, GPR150, GPR153, GPR50, GPRIN1, GRHL3, GRIK2, GRIK4, GRIN2D, GRK3, GRTP1, GSC, GULP1, H1-0, HAPLN4, HAS3, HES3, HFM1, HHIPL1, HIC1, HMGA1, HOXD8, HPS1, HPS6, HRH1, HS3ST3A1, HSD11B2, HTR1B, HTR6, HYI, IKZF1, IL10RB, IL13RA1, IL17RA, IL4R, IL7, INSM1, IRF8, IRX6, ITGB3, ITPKA, ITPR3, KCNB1, KCNE5, KCNF1, KCNH4, KCNJ10, KCNJ8, KCNK2, KCNK6, KCNQ4, KCTD15, KIAA1217, KIAA1755, KIF16B, L3MBTL1, LGI2, LGR6, LHFPL4, LHX9, LIF, LLGL2, LMTK1, LMTK2, LMX1B, LOX, LOXL2, LPAR3, LPGAT1, LRRC3, LRRC3B, LRRC75A, LRRK1, LRTM2, LSR, LTBP4, LTK, LY6E, LY75, LYZL4, MAP4K2, MAP7, MAP7D2, MAPK8IP1, MARCHF10, MARCHF11, MARCHF4, MARCHF9, MATK, MBP, MFHAS1, MFSD2A, MGAT5B, MLKL, MLXIPL, MN1, MND1, MPG, MT1X, MTMR7, MTUS2, MXRA7, MYO1C, MYO5B, N4BP3, NECAB2, NENF, NET1, NEURL1, NEXN, NFATC2, NFE2L3, NHERF2, NKD2, NKX1-2, NKX3-1, NKX6-2, NMB, NMI, NNAT, NPR2, NPTX2, NPY, NRG3, NRIP3, NRK, NRTN, NSD1, NSUN7, NTF4, NXNL2, OLFM1, OLFML2B, ONECUT2, OSBP2, OTUD7A, PACSIN1, PARP12, PATJ, PCDHAC1, PCED1B, PDE4DIP, PDE8A, PDLIM1, PEAR1, PERP, PEX7, PGAP2, PGF, PIK3AP1, PITPNM3, PKP2, PLAGL1, PLD2, PLEKHA2, PLPP2, PLPPR4, PLPPR5, PLS1, PLXDC1, PM20D2, POPDC3, PPP1R14A, PRDM8, PRICKLE2, PRIMA1, PRKG2, PRR5, PRRG4, PRRX2, PTGR2, PTHLH, PTPRB, PTPRE, RAB37, RAB43, RAC3, RADIL, RAI1, RAMP2, RAP1GAP, RAPGEFL1, RASAL1, RASGRP1, RAVER2, RBFOX1, RBP4, RCAN2, RCSD1, REEP2, RFTN1, RFX2, RHOF, RIMKLA, RIMS1, RMP24, RNF144B, ROR2, RRAD, RSPO4, RTL6, RTN1, S100A11, SACK1F, SAMD10, SBSPON, SCN1B, SCUBE2, SEMA3F, SEMA4B, SEMA4D, SERTAD4, SETD6, SHCBP1L, SHE, SHISA7, SIDT1, SLC12A7, SLC16A12, SLC16A9, SLC1A6, SLC25A13, SLC27A2, SLC27A3, SLC2A4, SLC2A6, SLC32A1, SLC35F3, SLC37A1, SLC37A2, SLC44A1, SLC44A5, SLC4A3, SLC60A1, SLC60A2, SLC6A4, SLC8A3, SLCO5A1, SLIT3, SLITRK4, SMAD9, SMAGP, SMPDL3A, SNAI1, SNCB, SNTA1, SNX22, SNX32, SOX1-OT, SOX30, SPINT2, SPMIP4, SPOCK1, SPOCK2, SRRM4, SRSF12, STARD10, STK26, SVOP, SYNC, SYNGR3, SYPL2, SYT13, SYT6, TAGLN2, TC2N, TCEA2, TCEA3, TCERG1L, TCF7, TENT5B, TERT, TES, TIPE3, TLCD4, TLL2, TM6SF1, TMEM117, TMEM121B, TMEM132D, TMEM151B, TMEM238, TMEM62, TNFSF11, TPM1, TRIM14, TRIM65, TRNAU1AP, TRPM3, TRPV4, TSC22D3, TTC34, TTC39A, TTC9B, TWIST2, UCKL1, UCP2, UNC119, USP2, VDR, VIPR2, VWA1, WDR31, WNK4, WNT2, WNT2B, WTIP, XK, YBX2, YDJC, ZC3HAV1, ZDHHC23, ZFTA, ZMAT4, ZNF804A
These are: Genes with high-CpG-density promoters (HCP) bearing histone H3 dimethylation mark at K4 (H3K4me2) in neural precursor cells (NPC). Source: Table 2S: NPC(P18): HCP, K4me2. Study organism: Mus musculus.
Set name: MEISSNER_NPC_HCP_WITH_H3K4ME2

351 genes: A4GALT, ABCG1, ACAN, ACTL6B, ADAMTS2, ADGRB1, ADRA2C, AFF3, AGPAT2, AHNAK, AHR, ALDH1A2, ALK, AMER3, AMIGO2, ANKRD34B, ANKRD63, ARID3C, ASCL2, ATP2B2, ATP2B3, ATP6V1C2, B3GNT7, BAIAP2L1, BICDL1, BIK, BMP6, BMP8A, BNC1, BNC2, C12orf56, C1QL1, C1QL2, CA7, CABP7, CACNA1I, CACNA2D2, CADM3, CADPS, CADPS2, CALCR, CASZ1, CBLN4, CCDC92B, CDH1, CDH11, CDH8, CDK5R2, CELSR1, CHAT, CHRNA4, CIMIP3, CITED4, CLCF1, CLGN, CLSTN2, CNNM1, CNTN2, COBL, COL13A1, COLEC12, CPEB1, CPLX1, CPNE5, CRABP1, CRHR1, CRTAC1, CRYBA2, CXCL14, CYP26A1, DACT2, DBX1, DLGAP2, DLX3, DLX5, DMBX1, DMRT2, DMRT3, DNAH11, DOCK8, DOK4, DPP10, DSCAM, DSCAML1, ECEL1, EGFLAM, EIF4E3, ELAVL3, EMX1, EVA1A, EVX1, FAM163B, FAM43B, FAM78A, FAM89A, FBLL1, FEV, FFAR4, FGF3, FGF8, FIBCD1, FLI1, FLT3, FOXB2, FOXC2, FOXD3, FOXD4, FOXE1, FOXE3, FOXF1, FOXF2, FOXG1, FOXQ1, GABBR2, GABRA5, GABRB1, GABRG3, GALNT13, GALNT14, GALR3, GATA2, GATA6, GBX1, GDNF, GHSR, GJA3, GJB2, GJD2, GJD3, GNAS, GNG4, GPR27, GRIK3, GSX1, HCN1, HCN2, HCRTR1, HELT, HMX1, HMX2, HMX3, HOXA13, HOXC5, HOXD1, HOXD11, HOXD13, HR, HRH3, HRK, HS3ST6, HTR7, IGF2, IGFBPL1, IGSF21, IHH, IKZF3, INSM2, IQSEC3, IRF5, ISL1, ITGA3, JAG2, JPH3, KCNA1, KCNA3, KCNA7, KCNC4, KCNG3, KCNH1, KCNH8, KCNK1, KCNK12, KCNK3, KCNQ2, KCNS2, KCNS3, KCTD8, KIRREL2, LAD1, LAMA1, LBX1, LEMD1, LHX6, LHX8, LMX1A, LRRC26, LTBP2, LY6H, MAFA, MAL, MAP3K21, MAST1, MCIDAS, MMP24, MROH5, MSC, MSX2, MYRIP, NALF1, NALF2, NEFH, NEUROD2, NFATC2, NKX2-1, NKX2-4, NKX6-1, NOG, NOTUM, NPAS1, NPAS2, NPR3, NPTXR, NXPH3, OAF, OCLN, ONECUT3, OPRD1, OVOL1, OVOL2, P4HA2, PAPPA, PAQR9, PARD6B, PAX1, PAX2, PAX3, PDGFB, PENK, PGBD5, PHF24, PHLDA2, PITX1, PLD5, PLK5, PLPPR3, PODN, POU4F2, POU4F3, PPP2R2C, PRDM16, PRDM6, PRMT8, PROK2, PROKR2, PRPH, PRR16, PTF1A, PTGER3, PTGFRN, PTH2, PTPRN2, PTPRT, RAB11FIP1, RAB11FIP4, RALYL, RAP1GAP2, RASGEF1C, RASGRF1, RBFOX3, RERG, RET, RGS6, RPRML, RSPO1, RTN4R, RYR2, SALL4, SCN4B, SCN5A, SCRT1, SCUBE1, SCUBE3, SEMA7A, SERINC2, SFRP1, SGPP2, SHISA6, SIM1, SIM2, SIX2, SLC12A5, SLC18A3, SLC22A3, SLC26A4, SLC30A10, SLC30A3, SLC6A17, SLC9A2, SLCO4C1, SMOC2, SNTG1, SORCS3, SOWAHB, SOX18, SP8, SPINT1, SPIRE2, SPTBN2, SRCIN1, ST6GAL2, ST8SIA6, STAC2, STBD1, STUM, STX3, STXBP2, STXBP5L, SULT4A1, SYNDIG1L, SYNE3, SYT12, SYT14, SYT2, TBX1, TBX21, TBX3, TBXT, TCF15, TDRP, TESC, TGFB1, TLX1, TLX2, TLX3, TMEM132E, TMEM150C, TMEM151A, TMEM163, TP73, TRNP1, UCN, UNC5D, UNCX, UTF1, VAT1L, VAX1, VGLL2, VIPR1, VSX1, VWA2, WNT1, WNT3A, WNT4, WNT6, WNT9A, WNT9B, WSCD2, XKR4, XKR7, ZNF296, ZNF536
These are: Genes with high-CpG-density promoters (HCP) bearing histone H3 dimethylation mark at K4 (H3K4me2) and trimethylation mark at K27 (H3K27me3) in neural precursor cells (NPC). Source: Table 2S: NPC (P18): HCP, K4me2_K27me3. Study organism: Mus musculus.
Set name: MEISSNER_NPC_HCP_WITH_H3K4ME2_AND_H3K27ME3

143 genes: PLTP, TUBA4A, STK32C, CDS1, FGF5, DLL4, FGF11, SATB1, SMAD6, CSMD1, PLEKHG3, NXPH4, FGF9, MNX1, GRM8, CLDN23, FOXO6, KHDRBS2, ABLIM2, CAMKK1, GPC5, TMTC4, GPR45, GALNT3, RNF152, CDH22, EOMES, B4GALNT3, RASSF5, CDKN1A, ESRRB, TEAD4, PDE4A, CCNO, SLC35F2, NRARP, ADORA1, NEUROG1, GREM1, ERBB3, EPB41L1, CHRNA5, NDRG1, WNT11, PLXNA4, SLC24A2, GPR88, KCNH3, CXCL12, RELN, FHL2, SYNM, HCN4, SH3RF3, MYO1D, NMNAT2, AK5, BHLHE22, SOX1, GDF6, EMB, KIAA1549L, CELSR3, CCDC85A, TUB, JPH1, GPAT3, FGF19, ELFN1, ADRA2A, GPRC5C, DISP3, EPHA2, INF2, KANK4, FLT1, KLHDC8A, ETNK2, FOXB1, ADORA2B, VSTM2B, PTPN5, INA, ADRA2B, COCH, CWC22, EFCC1, MEGF11, MAPK8IP2, WDR20, SLC35D3, LMO2, FRMD5, IGF2BP2, VGF, PCDH8, HOXC4, KCNJ4, PTPRU, WNK2, KNDC1, ANKRD33B, ARHGAP44, ST8SIA2, RAB15, CHST8, ATOH1, UNC5A, GNAL, ELMOD1, ATP7B, NEFL, KCNMA1, ARG2, P2RY2, CBLN1, GAD1, EPHA10, COL27A1, TENM4, KIF5C, NPPC, RGS9BP, GCH1, NEFM, KIF26B, FBXO43, PITX2, PLAG1, EGR4, RAB20, SLC24A4, SFI1, TSPAN18, ATOH8, ICA1L, NEUROG2, RSPO2, BMF, NTNG1, ADAMTS8, MAP3K9, RASGEF1B
These are: Genes with high-CpG-density promoters (HCP) bearing histone H3 trimethylation marks at k4 (H3K4me3) and K27 ((H3K27me3) in neural precursor cells (NPC). Source: Table 2S: NPC(P18): HCP, K4me3_K27me3. Study organism: Mus musculus.
Set name: MEISSNER_NPC_HCP_WITH_H3K4ME3_AND_H3K27ME3

542 genes: ALDH1B1, RMDN2, ITGB4, ZNRF4, RNH1, RBMXL2, MTARC1, SLC45A1, LIAT1, B3GNT3, FKBP6, BSPRY, EOGT, SEC31B, LGALS3, RASGRF2, CDKL1, GNG13, F11R, TMEM59L, TSNAX, KDF1, LTBR, IFITM10, CYBA, CD302, DPEP3, ANKRD53, BIRC3, HS3ST2, PKDREJ, GSN, KRT18, RHCG, THBD, NTF3, KCNK9, CLVS2, EVA1B, RIPPLY3, HSF4, MOCOS, ADGRE5, PLLP, VSTM4, HORMAD1, ADSS1, NRXN2, NAGS, KCP, SLC18A2, TPM2, AP1M2, DRD5, HTRA3, SLC44A3, FGF20, NGF, ANO5, OR2I1, SLC30A2, OMP, DKK3, DAZL, SYCP2, DHTKD1, THEM7P, GRIN2C, CCDC106, DNAJB3P, SLCO2A1, WNT3, KLK8, VSX2, TMEM54, DMRTA1, COL26A1, KCNJ6, NAP1L5, MYCN, AP1S3, RARB, TRIM47, PRKAR1B, PRSS50, TACSTD2, DLGAP1, ADCY7, ADGRG2, GNA14, CPNE7, SLC26A8, SYBU, CDO1, TRIM36, FGF16, TNFAIP2, TNFRSF25, BHLHA9, PRKAG2, PDGFD, CPNE9, PIK3R5, CASP8, SHFL, GJB6, ASS1, L3MBTL4, TMC8, RASL10A, GPR156, CRACR2B, LGI3, NTSR2, SACK1G, MESP2, PPL, SLC25A21, NR4A3, MMP2, THSD7B, SDR39U1, RGCC, C9orf50, TDRD1, CST6, TNXB, PHETA2, KBTBD12, CHRNA3, MEX3A, INSRR, THBS4, ADORA2A, PRLHR, GRIN2A, LARGE2, SPEG, CACNG2, PPM1J, HHAT, FAH, IRF6, TRIM25, GRB10, HAND1, QRFPR, GCNT1, GUCY2D, CLIC6, MPV17L, MGARP, SOWAHA, PTGIS, TSPAN2, LARP6, EHBP1L1, SLC16A11, CCDC125, PRORSD1P, GPX3, DRGX, GABRQ, AQP3, MARVELD3, RASD1, AARD, NPY5R, C20orf144, KREMEN2, NAPRT, CA4, CRPPA, GIPC2, MAB21L1, P2RX2, NPEPL1, PLBD1, SPO11, AP1G2, SMC1B, PROM2, SHROOM3, TCF20, C1orf115, AMN, DDIT4L, MPIG6B, VAMP5, RAB42, CDX1, ACP7, SLC6A11, MATN4, SLC47A1, GRHL2, CALN1, GAL, EPPK1, TMEM37, TRIM58, MAPK13, GRIN3B, SPAG16, CLDN7, CMTM7, CCN3, ARHGAP27, PCDHGA11, RIN3, SEMA4F, CCN2, ABTB3, MINAR1, S1PR3, LINGO3, FGF22, ITGA4, AGBL2, DOC2B, F2RL1, STAT5A, PHF1, DDX4, LEKR1, CUL9, SLC13A3, ECHDC2, FUT4, ATP2A3, SLC5A5, PSD2, DSC2, SELENOV, GCA, MAEL, CWH43, ST14, SOWAHD, BHLHA15, CBLC, HSPA12A, MOXD1, GMIP, RBM43, NTSR1, OXT, NGB, HTR2C, SGK3, CYP4V2, COL8A2, ARSJ, MCOLN2, SPAG6, HTATIP2, EMILIN3, FBXO17, CLDN11, TMPRSS2, SPMAP2L, C1orf216, CCDC158, GLP1R, SLIT1, SHROOM1, LYPD6B, HTRA4, TMCO4, CLDN5, P2RX5, GSDMD, KCNK13, TDRD6, ADAD1, OLIG3, PAQR5, PHOX2A, NLRX1, EZHIP, CAMKV, EFNB3, TACR3, OLFM2, FADS6, ESYT3, ITPRIPL2, LTB4R2, BMP8B, NSMCE3, ASIC2, RASSF10, C5orf47, MANSC1, PGM5, NOX4, GNMT, DES, HSF5, ACTL7B, DSG2, CD83, ARTN, CDC50B, SSH3, SPATA32, WDR86, LIN7B, TUBG2, STAC, FGFR4, IL27RA, CSPG4, STK32A, AFAP1L2, FGF17, MYOCD, TUBB4A, NCMAP, ENTPD2, LHX9, GSAP, OXTR, KCNIP1, KCNH7, TAF9B, DMC1, WNT10B, CAVIN1, SP5, SPMIP6, PRRT3, ISYNA1, TNFRSF10B, ALOX12, P4HTM, IGFBP6, CASTOR1, PLEKHG6, BASP1, GLDN, MNMIP1, SYCP3, DUSP9, CORIN, DBX2, SLC7A10, EPS8L2, DHH, GPR176, MMP14, FADS3, LOXL1, FABP3, CHST6, SHISAL2B, SYT16, TDH, VSIR, MARVELD2, MSH4, LRRC15, ABCC8, SCARA3, SSTR4, SYCE2, HTR1F, TFAP2E, RASEF, PRR15, RARG, DPP6, PKP1, PCNX2, GPR83, SCIN, ABCB1, TTC22, FBRSL1, SSTR1, ILDR1, CRISPLD2, ANO1, SLC9A3, SLC47A2, PLCD1, RAX, SPTBN4, EEF1A2, PDE4DIP, SCX, FAM110C, FOXI2, ECE2, CXCL16, LAMC3, RAB3B, CHMP4C, GYPC, CAVIN3, ANXA11, GFRA3, PTGER2, PAPOLB, ESRP2, PHACTR3, MAL2, TAF7L, CAMKK2, METTL24, NIPAL2, ABCB9, FLYWCH2, SLC1A1, CYP4F22, MYO5C, ABCG4, PLSCR4, EVC, SHD, LHFPL5, ADAMTSL5, MAP10, KLHL14, CYP24A1, SLC22A4, GPR12, KCNK4, IL12RB2, SCNN1B, TFCP2L1, HIF3A, TBR1, SLC16A3, PPP1R3B, LPCAT2, ST6GALNAC2, PRRG3, TERB1, SLC25A31, LBX2, CERKL, KCNA6, HEYL, CIMAP1B, ACOT6, AFAP1L1, SOX7, MMP23B, RPP25, LAMC2, NCOA4, WT1, CDK18, PDHA2, NLGN2, PITPNM1, EDN3, IRS3P, GPR26, PDLIM2, FAR2, SLC2A12, KRT19, NAA11, GALNT6, PARP14, PRDM14, BFSP1, SLC34A2, TRPM6, HENMT1, GFRA2, SLC6A2, FSTL3, PARVB, FLOT2, RNF225, TMEM171, DCDC2, IL17RB, FAM163A, CTSH, SHTN1, CD164L2, CTSZ, LHX3, BCL3, RHBG, CYGB, PCTP, CLDN4, KCNG1, CYP2R1, NIBAN1, FBLN7, ADGRV1, DUSP26, HEBP1, ARSI, NPAS4, OSMR, GALR1, KRT7, SYCP1, REM1, B3GNT8, PKIB, NDRG2, LPL, IRX4, KL, RIC3, MCUB, IRAK3, NIPAL4, BARHL1, THEMIS2, USH1G, TTC38, RNF17, DNAAF6, NODAL, PCSK9, ZNF641, LOXL4, MMP25, NPB, BCAT1, SCARF2, KY, CDCP1, CLDN3, ARHGEF4, SLC39A8, DMGDH, RIPOR2, EMID1, MFSD6L, CHCHD10, MYOD1, GPX7
These are: Genes with high-CpG-density promoters (HCP) that have no histone H3 methylation marks in neural precursor cells (NPC). Source: Table 2S: NPC(P18): HCP, None. Study organism: Mus musculus.
Set name: MEISSNER_NPC_HCP_WITH_H3_UNMETHYLATED

19 genes: TLR2, RBM4, ATP6V1G2, RAB13, LSG1, ZIK1, RPL19, FAM3A, PPP2R3C, C5orf34, NOSIP, MPI, STOML1, TBC1D22B, TRIQK, RTTN, PRPF31, WDR83OS, DRC3
These are: Genes with intermediate-CpG-density promoters (ICP) bearing histone H3 trimethylation mark at K4 (H3K4me3) in neural precursor cells (NPC). Source: Table 2S: NPC(P18): ICP, K4me3. Study organism: Mus musculus.
Set name: MEISSNER_NPC_ICP_WITH_H3K4ME3

23 genes: EPPK1, EPN3, CNMD, TSSK3, S1PR4, TNFRSF13C, LEP, PAK6, MOGAT1, FOXS1, KRT85, ADAM33, EVPL, PLEKHG4, H1-7, PALM3, NCKAP5, COL6A2, LYL1, PROKR1, TUBA3D, SHANK2, PPIH
These are: Genes with intermediate-CpG-density promoters (ICP) that have no histone H3 methylation marks in neural precursor cells (NPC). Source: Table 2S: NPC(P18): ICP, None. Study organism: Mus musculus.
Set name: MEISSNER_NPC_ICP_WITH_H3_UNMETHYLATED

Publication: Meissner A et al., PMID 18600261
Datasets: GSE11172
Abstract: DNA methylation is essential for normal development and has been implicated in many pathologies including cancer. Our knowledge about the genome-wide distribution of DNA methylation, how it changes during cellular differentiation and how it relates to histone methylation and other chromatin modifications in mammals remains limited. Here we report the generation and analysis of genome-scale DNA methylation profiles at nucleotide resolution in mammalian cells. Using high-throughput reduced representation bisulphite sequencing and single-molecule-based sequencing, we generated DNA methylation maps covering most CpG islands, and a representative sampling of conserved non-coding elements, transposons and other genomic features, for mouse embryonic stem cells, embryonic-stem-cell-derived and primary neural cells, and eight other primary tissues. Several key findings emerge from the data. First, DNA methylation patterns are better correlated with histone methylation patterns than with the underlying genome sequence context. Second, methylation of CpGs are dynamic epigenetic marks that undergo extensive changes during cellular differentiation, particularly in regulatory regions outside of core promoters. Third, analysis of embryonic-stem-cell-derived and primary cells reveals that 'weak' CpG islands associated with a specific set of developmentally regulated genes undergo aberrant hypermethylation during extended proliferation in vitro, in a pattern reminiscent of that reported in some primary tumours. More generally, the results establish reduced representation bisulphite sequencing as a powerful technology for epigenetic profiling of cell populations relevant to developmental biology, cancer and regenerative medicine.
